# P31-FUJ

Organism: Homo sapiens
Source: Harmonizome dataset COSMIC Cell Line Gene CNV Profiles
Set type: cell line
Association: gene-cell line associations by copy number variation of gene across cell lines
Measurement: copy number variation by microarray

High copy number (65):
TNFSF13B, NALCN-AS1, LIG4, MIR2681, ABHD13, MIR4705, ITGBL1, FKSG29, MIR623, MYO16, MIR4306, MYO16-AS1, TM9SF2, IRS2, GPR85, LSMEM1, TMEM168, SAMTOR, ZNF277, IFRD1, SRI, STEAP4, ADAM22, DYNC1I1, PON1,
PON3, ASB4, PON2, PDK4, SLC25A13, PPP1R9A, SNORD31, GGACT, PCCA-AS1, NALCN, LINC00433, TMTC4, PCCA, RNF113B, FARP1, MIR3170, STK24, IPO5, ZIC5, ZIC2, SLITRK5, FGF14, MIR4500, MIR4500HG, DOCK9,
UBAC2, GPR183, NALF1, SLC15A1, UBAC2-AS1, COL4A2, GPR18, MIR548AN, COL4A1, CLYBL, SPRY2, LINC00559, MIR622, DOCK4, MIR591

Low copy number (1):
- TARP (TCR gamma alternate reading frame protein)
